# Marfanoid hypermobility syndrome

Organism: Homo sapiens
Source: Enrichr library Rare Diseases AutoRIF ARCHS4 Predictions
Set type: genes associated with a disease
Resource: https://amp.pharm.mssm.edu/geneshot/

Genes (199):
ABL1, ADAM12, ADAMTS1, ADAMTS12, ADAMTS2, ADAMTS9, ADAMTSL1, ADGRA2, ADGRL2, AFAP1, AFF4, AGTR2, ALDH1L2, ALDOC, ALPK2, AMOTL1, ANTXR1, ARHGAP35, ARHGEF17, ASCC3, ATP2B4, BDNF, BLTP1, BMP1, BMPR2,
CA8, CALB1, CALD1, CALU, CAVIN1, CCDC80, CCN2, CD248, CDC42BPB, CDH11, CKAP4, CLIC4, CLMP, CNTN3, COL12A1, COL14A1, COL15A1, COL16A1, COL1A1, COL1A2, COL21A1, COL3A1, COL4A2, COL5A1, COL5A2,
COL6A1, COL6A2, COL6A3, CREB3L1, CRIM1, CTIF, CTNNA3, CYTH3, DACT1, DDR2, DKK3, DLC1, DMD, DOCK1, DST, DYNC1H1, EFEMP2, EHD2, ELN, EMILIN1, EVC, EXOC6B, EXT1, FAT4, FBLN2,
FERMT2, FGF2, FKBP10, FKBP9, FN1, FRMD6, FSTL1, GNG12, GNG13, GPR176, GPX8, GREM1, GRID2, HDLBP, HEG1, HUWE1, ITGA11, ITGAV, ITGB1, ITGBL1, ITPR1, JCAD, KCNMA1, KIRREL1, LAMA2,
LAMA4, LAMB1, LAMB2, LAMC1, LIMA1, LMO7, LOX, LOXL1, LOXL2, LPAR1, LRP1, LTBP1, LTBP2, MACF1, MAP4, MFAP5, MICAL2, MMP2, MPRIP, MRC2, MXRA5, MXRA8, MYH8, MYL9, MYOCD,
MYOF, NCKAP1, NDST1, NEK7, NF1, NID1, NID2, NOTCH2, NTN4, OGN, PALLD, PALM2AKAP2, PAMR1, PARVA, PCDHGB5, PCP2, PCP4, PDGFRA, PDGFRB, PLPPR4, POSTN, PRRX1, PTK7, PTPN14, PTPN21,
PTPRK, PVALB, PXDN, RAB23, RAI14, RECK, SACS, SASH1, SEMA3C, SEPTIN11, SERPINH1, SETD7, SH3PXD2A, SLC8A1, SLIT3, SPARC, SPOCK1, SPTAN1, SPTBN1, SSC5D, SVEP1, TAGLN, TBX18, TEAD1, TECRL,
TGFB2, THBS1, THY1, TIMP2, TJP1, TMTC1, TPM2, TPM4, TRAM2, TRIO, TRIP12, TRPC3, VASN, VCAN, VCL, VEGFC, VGLL3, WDFY3, WNT2, WNT5A, WWC2, XPO4, ZCCHC24, ZFYVE9
